# negative regulation of embryonic camera-type eye development

Organism: Gallus gallus
Source: Gene Ontology annotations
Aspect: biological process
Evidence codes: IMP mutant phenotype

Any process that stops, prevents or reduces the frequency, rate or extent of embryonic camera-type eye development.

Genes annotated directly (1):
- FST (follistatin): involved in, IMP PMID:16872597

Identifier: GO:1902864
Synonyms: down regulation of embryonic camera-type eye development; down regulation of embryonic eye development; down-regulation of embryonic camera-type eye development; down-regulation of embryonic eye development; downregulation of embryonic camera-type eye development; downregulation of embryonic eye development
Parent terms: is a negative regulation of developmental process; is a regulation of embryonic camera-type eye development
Regulates: negatively regulates embryonic camera-type eye development
